GO term: response to fibroblast growth factor
Species: Gallus gallus
Database: Gene Ontology annotations
Description: Any process that results in a change in state or activity of a cell or an organism (in terms of movement, secretion, enzyme production, gene expression, etc.) as a result of a fibroblast growth factor stimulus.
Identifier: GO:0071774
Synonyms: response to FGF stimulus; response to fibroblast growth factor stimulus
Parent terms: is a response to growth factor
Child terms with annotated genes: cellular response to fibroblast growth factor stimulus (42)
Aspect: biological process
Evidence codes: IDA direct assay; IEA electronic annotation; IMP mutant phenotype

Genes annotated directly (3):
- DNMT3A (DNA methyltransferase 3 alpha): involved in, IDA (occurs in limb bud mesenchyme) PMID:25159139
- FGF8 (fibroblast growth factor 8): involved in, IMP PMID:17889828
- NPR2 (natriuretic peptide receptor 2): involved in, IEA

Further genes annotated to more specific terms (41):
A0A8V0XH48, CEP57, CHRD, CHURC1, DLL4, DSTYK, EGR3, FGF1, FGF10, FGF16, FGF19, FGF2, FGF20, FGF22, FGF23, FGF3, FGF4, FGF6, FGF9, FGFR1, FGFR2, FGFR3, FGFR4, FGFRL1, FLRT1,
FLRT2, FLRT3, FRS2, FRS3, HYAL1, HYAL2, ITGB1BP1, KL, NOG, NR4A1, RAB14, SCX, SHCBP1, TBX2, TRIM71, ZFP36L2
